megasporocyte differentiation
Arabidopsis thaliana, Gene Ontology annotations

The process in which a relatively unspecialized cell acquires the specialized features of a megasporocyte.

Identifier: GO:1904159
Synonyms: megaspore mother cell differentiation
Parent terms: is a sporocyte differentiation
Aspect: biological process
Evidence codes: IGI genetic interaction; IMP mutant phenotype

Genes annotated directly (4):
- AGO9 (Argonaute family protein): acts upstream of or within, IMP PMID:25829442
- SDG2 (SET domain protein 2): acts upstream of or within, IGI with ER, ARP6, SDG2 PMID:37606225
- ER: acts upstream of or within, IGI with ER, ARP6, SDG2 PMID:37606225
- ARP6 (actin-related protein 6): acts upstream of or within, IGI with ER, ARP6, SDG2 PMID:37606225
